GO0005095 gtpase inhibitor activity
Mus musculus, miEAA, miRWalk GO mature

microRNAs (2):
mmu-miR-26a-5p, mmu-miR-297a-5p
